GO term: negative regulation of mast cell activation involved in immune response
Species: Homo sapiens
Database: Gene Ontology annotations
Description: Any process that stops, prevents, or reduces the frequency, rate, or extent of mast cell activation as part of an immune response.
Identifier: GO:0033007
Parent terms: is a negative regulation of immune effector process; is a negative regulation of mast cell activation; is a negative regulation of immune response
Regulates: negatively regulates mast cell activation involved in immune response
Aspect: biological process
Evidence codes: IDA direct assay; IEA electronic annotation; ISS sequence or structural similarity

Genes annotated directly (4):
- PTPN6 (protein tyrosine phosphatase non-receptor type 6): involved in, IEA
- ENPP3 (ectonucleotide pyrophosphatase/phosphodiesterase 3): involved in, ISS; IEA
- CD300A (CD300a molecule): involved in, IDA PMID:16339535
- FER (FER tyrosine kinase): involved in, ISS; IEA
